Disease: Cornelia de Lange syndrome 2
Species: Rattus norvegicus
Database: Alliance of Genome Resources disease annotations
Description: A Cornelia de Lange syndrome that has material basis in a mutation in the SMC1A gene, which encodes a subunit of the cohesin complex, on chromosome Xp11.
Identifier: DOID:0080506
Synonyms: CDLS2
Parent terms: is a X-linked dominant disease; is a Cornelia de Lange syndrome
Evidence codes: IEA electronic annotation

Associated genes (2):
- Smc1a (structural maintenance of chromosomes 1A): implicated via orthology, IEA based on SMC1 (Dme), SMC1 (Sce), SMC1A (Hsa)
- Smc1b (structural maintenance of chromosomes 1B): implicated via orthology, IEA based on SMC1 (Dme), SMC1 (Sce)
